vesicle coating
Homo sapiens, Harmonizome dataset GO Biological Process Annotations 2015

A protein coat is added to the vesicle to form the proper shape of the vesicle and to target the vesicle for transport to its destination. (Gene Ontology, GO_0006901)

Link: http://amigo.geneontology.org/amigo/term/GO:0006901
Set type: biological process

Genes (39):
- TMED9 (transmembrane p24 trafficking protein 9)
- COPA (coat protein complex I subunit alpha)
- DAB2 (DAB adaptor protein 2)
- COPE (coat protein complex I subunit epsilon)
- NSG1 (neuronal vesicle trafficking associated 1)
- SEC31A (SEC31 homolog A, COPII component)
- FCHO1 (FCH and mu domain containing endocytic adaptor 1)
- CLINT1 (clathrin interactor 1)
- COPB2 (coat protein complex I subunit beta 2)
- CUL3 (cullin 3)
- EPS15 (epidermal growth factor receptor pathway substrate 15)
- TMED10 (transmembrane p24 trafficking protein 10)
- ARFGAP1 (ARF GTPase activating protein 1)
- ARCN1 (archain 1 coat protein complex I subunit delta)
- NSG2 (neuronal vesicle trafficking associated 2)
- FCHO2 (FCH and mu domain containing endocytic adaptor 2)
- SEC24B (SEC24 homolog B, COPII component)
- SEC24A (SEC24 homolog A, COPII component)
- GBF1 (golgi brefeldin A resistant guanine nucleotide exchange factor 1)
- SEC24C (SEC24 homolog C, COPII component)
- COPB1 (coat protein complex I subunit beta 1)
- CALY (calcyon neuron specific vesicular protein)
- SNAP91 (synaptosome associated protein 91)
- PREB (prolactin regulatory element binding)
- SEC13 (SEC13 homolog, nuclear pore and COPII component)
- SEC16A (SEC16 homolog A, endoplasmic reticulum export factor)
- PICALM (phosphatidylinositol binding clathrin assembly protein)
- TMED2 (transmembrane p24 trafficking protein 2)
- COPG1 (coat protein complex I subunit gamma 1)
- AP2S1 (adaptor related protein complex 2 subunit sigma 1)
- SEC23A (SEC23 homolog A, COPII component)
- SEC24D (SEC24 homolog D, COPII component)
- SAR1B (secretion associated Ras related GTPase 1B)
- KLHL12 (kelch like family member 12)
- HIP1 (huntingtin interacting protein 1)
- PIK3C2A (phosphatidylinositol-4-phosphate 3-kinase catalytic subunit type 2 alpha)
- ARF1 (ARF GTPase 1)
- SEC16B (SEC16 homolog B, endoplasmic reticulum export factor)
- COPZ1 (coat protein complex I subunit zeta 1)
